Mammalian target of rapamycin complex 1 (mTORC1)
Therapeutic Target Database, clinical trial target

Gene: MTOR-RPTORA-MLST8-KT1S1-DEPTOR
Synonyms: mTORC1; Mechanistic target of rapamycin complex 1
Function: Functions as a nutrient/energy/redox sensor and controls protein synthesis. Activate translation of proteins. Invovled in autophagy, lysosomal damage and reactive oxygen species.

Drugs by highest clinical status
Phase 3: RBT-101 (inhibitor)
Phase 2: AZD2014 (inhibitor)
Phase 1/2: ME-344 (inhibitor)
Phase 1: NV-5138; Palomid-529; VS-5584 (inhibitor)
